Organism: Mus musculus
Source: Rat Genome Database disease ontology annotations
Evidence codes: IAGP association of genotype and phenotype; ISO sequence orthology

Genes annotated directly (1):
- Col7a1 (collagen, type VII, alpha 1): IAGP from MouseDO; ISO from CTD; ISO from OMIM; 1 more

Disease: autosomal dominant dystrophic epidermolysis bullosa
An epidermolysis bullosa dystrophica that is characterized by recurrent blistering at the level of the lamina densa secondary to minor trauma, limited to the nails, hands, feet, knees, and elbows, and has material basis in autosomal dominant inheritance of mutation in the COL7A1 gene, which encodes a protein that assists assembly of type VII collagen.
Identifier: DOID:0080224
Synonyms: albopapuloid dominant dystrophic EB; Cockayne Touraine disease; DDEB; EBDCT; epidermolysis bullosa, Cockayne Touraine type; epidermolysis bullosa dystrophica, AD
Parent terms: is a autosomal dominant disease; is a epidermolysis bullosa dystrophica
Child terms with annotated genes: epidermolysis bullosa with congenital localized absence of skin and deformity of nails (1)
